# cellular response to ionomycin

Organism: Homo sapiens
Source: miEAA, miRPathDB GO Biological process mature

microRNAs (1):
- hsa-miR-130a-3p
